Disease: immunodeficiency 34
Species: Saccharomyces cerevisiae S288C
Database: Alliance of Genome Resources disease annotations
Description: A phagocyte bactericidal dysfunction characterized by impaired respiratory burst in all types of phagocytes and increased susceptibility to infection by poorly virulent mycobacteria that has material basis in hemizygous mutation in the CYBB gene on chromosome Xp21.1-p11.4.
Identifier: DOID:0112000
Synonyms: AMCBX2; Atypical Mycobacterial Infection, Disseminated, X-Linked 2; Atypical Mycobacterial Infection, Familial Disseminated, X-Linked 2; IMD34; X-linked familial atypical mycobacteriosis 2; X-linked immunodeficiency 34, mycobacteriosis
Parent terms: is a X-linked recessive disease; is a phagocyte bactericidal dysfunction; is a Nontuberculous Mycobacterium Infections
Evidence codes: IEA electronic annotation

Associated genes (3):
- FRE8 (putative ferric-chelate reductase): implicated via orthology, IEA based on CYBB (Hsa)
- FRE5 (putative ferric-chelate reductase): implicated via orthology, IEA based on CYBB (Hsa)
- AIM14 (putative metalloreductase): implicated via orthology, IEA based on CYBB (Hsa)
